Organism: Mus musculus
Source: miEAA, GO Annotations indirect mature

microRNAs (81):
mmu-miR-3058-5p, mmu-miR-136-5p, mmu-miR-758-3p, mmu-miR-5120, mmu-miR-129-5p, mmu-miR-195a-5p, mmu-miR-1897-5p, mmu-miR-3060-3p, mmu-miR-129-1-3p, mmu-miR-149-5p, mmu-miR-802-5p, mmu-miR-3089-5p, mmu-miR-3072-3p, mmu-miR-3102-3p, mmu-miR-876-3p, mmu-miR-329-3p, mmu-miR-466j, mmu-miR-19b-3p, mmu-miR-3470b, mmu-miR-124-3p, mmu-miR-467f, mmu-miR-375-3p, mmu-miR-302d-3p, mmu-miR-466l-5p, mmu-miR-15a-5p,
mmu-miR-302b-3p, mmu-miR-132-3p, mmu-miR-140-5p, mmu-miR-3087-3p, mmu-miR-16-5p, mmu-miR-377-3p, mmu-let-7e-5p, mmu-miR-466f-3p, mmu-miR-668-3p, mmu-miR-24-3p, mmu-miR-466m-5p, mmu-miR-692, mmu-miR-503-5p, mmu-miR-322-5p, mmu-miR-706, mmu-miR-1954, mmu-miR-497a-5p, mmu-miR-320-3p, mmu-miR-466h-5p, mmu-let-7b-5p, mmu-miR-181a-5p, mmu-miR-669f-3p, mmu-miR-302a-3p, mmu-miR-666-3p, mmu-miR-295-3p,
mmu-miR-1907, mmu-miR-1955-3p, mmu-miR-466k, mmu-miR-466d-5p, mmu-miR-3073a-5p, mmu-miR-15b-5p, mmu-miR-3961, mmu-miR-1195, mmu-miR-343, mmu-miR-26a-5p, mmu-miR-804, mmu-miR-362-3p, mmu-miR-3113-5p, mmu-miR-466i-5p, mmu-miR-291a-3p, mmu-miR-1892, mmu-miR-294-3p, mmu-miR-466n-5p, mmu-miR-223-3p, mmu-miR-665-3p, mmu-miR-669m-5p, mmu-miR-129-2-3p, mmu-miR-362-5p, mmu-miR-30e-5p, mmu-miR-338-5p,
mmu-miR-709, mmu-miR-324-3p, mmu-miR-3082-5p, mmu-miR-759, mmu-miR-1941-5p, mmu-miR-126a-3p

microRNA set: laminin binding (GO:0043236)
